negative regulation of lymphoid progenitor cell differentiation (GO:1905457)
Homo sapiens, miEAA, GO Annotations indirect mature

microRNAs (1):
hsa-miR-93-5p
